# abnormal cell wall

Organism: Schizosaccharomyces pombe
Source: PomBase single-locus phenotype annotations

A physical cellular phenotype in which the cell wall is abnormal.

Genes whose perturbation gives this phenotype (6):
- byr1 (MAP kinase kinase Byr1): byr1-DD (amino_acid_mutation, Not assayed or wild type, microscopy) PMID:41844616
- myo1 (myosin I myo1): myo1delta (deletion, microscopy) PMID:11260263
- ghs2 (glucosidase): ghs2-E419A (amino_acid_mutation, Not assayed or wild type, cell growth assay) PMID:42786154
- int6 (translation initiation factor): int6delta (deletion, cell growth assay) PMID:11134033
- rho1 (Rho family GTPase Rho1): rho1+ (wild_type, Overexpression, cell growth assay) PMID:10651902
- scw1 (RNA-binding protein Scw1): scw1+ (wild_type, Overexpression, cell growth assay) PMID:12242222

Further genes annotated to more specific terms (34):
- act1 (actin)
- ags1 (cell wall alpha-1,3-glucan synthase Ags1)
- apc14 (anaphase-promoting complex subunit Apc14)
- bgs2 (spore wall 1,3-beta-glucan synthase catalytic subunit Bgs2)
- bgs3 (cell wall 1,3-beta-glucan synthase catalytic subunit Bgs3)
- bgs4 (cell wall and secondary septum 1,6 branched 1,3-beta-glucan synthase catalytic subunit Bgs4)
- chs1 (chitin synthase I)
- ckb1 (CK2 family regulatory subunit Ckb1)
- clc1 (clathrin light chain Clc1)
- crp79 (poly(A)-binding protein Crp79)
- exg2 (glucan glucosidase exg2)
- gar2 (nucleolin)
- gls1 (glucosidase I Gls1)
- gms1 (Golgi UDP-galactose transmembrane transporter Gms1)
- kin1 (MARK/PAR-1 kinase Kin1)
- klf1 (DNA-binding transcription factor, zf-fungal binuclear cluster type Klf1)
- meu10 (GPI-anchored protein Meu10)
- mfr1 (ubiquitin ligase Mfr1)
- mug28 (RNA-binding protein Mug28, implicated in mRNA processing)
- ogm1 (ER membrane protein O-mannosyltransferase Ogm1)
- ogm4 (ER membrane O-mannosyltransferase Ogm4)
- omt2 (4-alpha-hydroxytetrahydrobiopterin dehydratase)
- orb6 (serine/threonine protein kinase Orb6)
- pck2 (protein kinase C Pck2)
- pmk1 (MAP kinase Pmk1)
- pxl1 (paxillin-like protein Pxl1)
- rga1 (Rho-type GTPase-activating protein Rga1)
- rga2 (putative Rho-type GTPase-activating protein Rga2)
- rgf1 (RhoGEF family guanine nucleotide exchange factor Rgf1)
- rgf2 (RhoGEF for Rho1 Rgf2)
- sbg1 (actinomyosin ring linker protein Sbg1)
- syb1 (synaptobrevin family receptor)
- wsc1 (transmembrane receptor Wsc1)
- yam8 (plasma membrane stretch-activated calcium ion channel Yam8)

Identifier: FYPO:0002946
Synonyms: cell wall defects
Parent terms: is a abnormal subcellular component
Child terms with annotated genes: abnormal cell wall morphology (27); abnormal ascospore wall morphology (9)
